Organism: Arabidopsis thaliana
Source: Gene Ontology annotations
Aspect: molecular function
Evidence codes: IMP mutant phenotype

Genes annotated directly (3):
- FMO GS-OX1: enables, IMP PMID:17461789
- FMO GS-OX2: enables, IMP PMID:18799661
- FMO GS-OX3: enables, IMP PMID:18799661

GO term: 7-methylthiopropyl glucosinolate S-oxygenase activity
Catalysis of the reaction: 7-methylthiopropyl-glucosinolate = 7-methylsulfinylpropyl-glucosinolate.
Identifier: GO:0080106
Parent terms: is a oxidoreductase activity, acting on paired donors, with incorporation or reduction of molecular oxygen
